CTDSP2
Homo sapiens, Harmonizome dataset Pathway Commons Protein-Protein Interactions

CTD (carboxy-terminal domain, RNA polymerase II, polypeptide A) small phosphatase 2.  (NCBI Entrez Gene Database, 10106)

Link: http://www.ncbi.nlm.nih.gov/gene/10106
Set type: interacting protein
Association: protein-protein associations from low-throughput or high-throughput protein-protein interaction data
Measurement: association by data aggregation

Genes (7):
- SMAD2 (SMAD family member 2)
- UBC (ubiquitin C)
- SNAI1 (snail family transcriptional repressor 1)
- SMAD1 (SMAD family member 1)
- AR (androgen receptor)
- POLR2A (RNA polymerase II subunit A)
- SMAD3 (SMAD family member 3)
